microRNA set: GO0060333 interferon gamma mediated signaling pathway
Species: Homo sapiens
Database: miEAA, miRWalk GO mature

microRNAs (89):
- hsa-miR-17-3p
- hsa-miR-1-3p
- hsa-miR-489-3p
- hsa-let-7a-5p
- hsa-miR-222-3p
- hsa-miR-15a-5p
- hsa-miR-124-3p
- hsa-miR-320a-3p
- hsa-miR-15b-5p
- hsa-miR-409-3p
- hsa-mir-328
- hsa-miR-330-3p
- hsa-miR-135a-5p
- hsa-mir-520c
- hsa-miR-21-5p
- hsa-miR-30c-5p
- hsa-miR-19a-3p
- hsa-miR-520c-3p
- hsa-let-7i-5p
- hsa-miR-221-3p
- hsa-miR-378a-3p
- hsa-miR-98-5p
- hsa-miR-219a-5p
- hsa-miR-362-3p
- hsa-miR-9-5p
- hsa-miR-196a-5p
- hsa-miR-16-5p
- hsa-miR-125b-5p
- hsa-miR-126-3p
- hsa-miR-203a-3p
- hsa-miR-146a-5p
- hsa-miR-615-3p
- hsa-miR-328-3p
- hsa-miR-331-3p
- hsa-miR-23a-3p
- hsa-miR-128-3p
- hsa-miR-423-3p
- hsa-miR-17-5p
- hsa-miR-152-3p
- hsa-miR-199a-3p
- hsa-miR-130b-5p
- hsa-miR-210-3p
- hsa-miR-148a-3p
- hsa-miR-608
- hsa-miR-181a-5p
- hsa-miR-93-5p
- hsa-miR-1296-5p
- hsa-miR-7-5p
- hsa-miR-195-5p
- hsa-miR-132-3p
- hsa-miR-30b-5p
- hsa-miR-148b-3p
- hsa-miR-1256
- hsa-miR-23b-3p
- hsa-miR-26b-5p
- hsa-miR-31-5p
- hsa-miR-296-3p
- hsa-miR-186-5p
- hsa-miR-744-5p
- hsa-miR-216a-5p
- hsa-miR-335-5p
- hsa-miR-149-5p
- hsa-miR-30a-5p
- hsa-miR-375-3p
- hsa-miR-708-5p
- hsa-miR-424-5p
- hsa-miR-20a-5p
- hsa-miR-373-3p
- hsa-miR-122-5p
- hsa-miR-200a-3p
- hsa-miR-106b-5p
- hsa-let-7b-5p
- hsa-miR-155-5p
- hsa-miR-218-5p
- hsa-miR-145-5p
- hsa-miR-30d-5p
- hsa-miR-29b-3p
- hsa-miR-34a-5p
- hsa-miR-181b-5p
- hsa-miR-193b-3p
- hsa-miR-22-3p
- hsa-miR-484
- hsa-miR-877-3p
- hsa-miR-383-5p
- hsa-let-7e-5p
- hsa-miR-19b-3p
- hsa-miR-92a-3p
- hsa-miR-183-5p
- hsa-miR-103a-3p
